GO term: response to peptidoglycan
Species: Sus scrofa
Database: Gene Ontology annotations
Description: Any process that results in a change in state or activity of an organism (in terms of movement, secretion, enzyme production, gene expression, etc.) as a result of a peptidoglycan stimulus. Peptidoglycan is a bacterial cell wall macromolecule.
Identifier: GO:0032494
Parent terms: is a response to molecule of bacterial origin; is a response to nitrogen compound; is a response to oxygen-containing compound
Child terms with annotated genes: detection of peptidoglycan (1); cellular response to peptidoglycan (3)
Aspect: biological process
Evidence codes: IEA electronic annotation

Genes annotated directly (1):
- INAVA (innate immunity activator): involved in, IEA

Further genes annotated to more specific terms (3):
IRF5, RELA, TREM2
